# SIS1

Organism: Saccharomyces cerevisiae
Source: YeastEnrichr library PPI Hubs BioGRID 2018
Set type: interaction partners of the named gene

Genes (76):
ALO1, BNI1, BRE5, BTN2, BUD27, CBK1, CDC24, CHC1, CHD1, CRM1, CSE4, CUR1, DBF2, DHH1, ESC1, FES1, GIS2, HSL1, HSP104, HSP42, IKS1, IME2, IPL1, KAP123, KSP1,
LAS1, LSP1, MET30, MMS22, MPS1, NAB2, NAF1, NRP1, PHO85, PRC1, PRP19, PUF2, RNQ1, RPB3, RPC82, RPL16A, RPN11, RVB1, RVB2, SAM50, SBP1, SCP160, SEC27, SGT2, SIS1,
SLT2, SNF1, SSA1, SSA2, SSB1, SSB2, SSE1, SUP35, TMA108, TMA46, TOM20, TOM70, TPK1, UBC, UBP10, UBR1, ULP1, ULP2, URB1, URE2, VAM6, VHL, VID24, YCK1, YDJ1,
YKU80
